# Hereditary Hemorrhagic Telangiectasia

Organism: Homo sapiens
Source: miEAA, HMDD precursor

microRNAs (1):
hsa-mir-205
